Set: stable
Species: Homo sapiens
Database: Harmonizome dataset GeneRIF Biological Term Annotations
Set type: biological term
Association: gene-biological term associations from literature-supported statements describing functions of genes
Measurement: association by literature curation

Genes (813):
ARG1, CXCL9, PNPT1, LYL1, F5, CD2AP, IL1RAP, APOA4, CCR5, GEMIN7, CCL18, ABCB1, TCF7L1, AURKB, RNASE3, GDF15, TOP2A, ELANE, SYNGR1, SLC22A16, NFKBIA, PARK7, COL7A1, POLE, FARS2,
HLA-B, MPO, SIPA1L1, TBL1XR1, MYBL2, WAS, RXFP1, PENK, NAMPT, APP, DST, CDKN1A, ADAMTS13, CD40LG, GSTA1, CXCR3, BRCA2, ADAMTS3, ORC1, CHD4, PLA2G2A, IGF2, TCF3, ADORA1, XPC,
MAP3K14, BSG, LOXL1, CYP3A5, SORT1, NCSTN, ESR2, STING1, MAPK3, DDX42, S100A12, LEF1, TNFRSF11A, EFEMP1, PTP4A3, FLT1, MAPK14, RPS16, EBNA1BP2, ERG, KCNQ1, TNFSF10, CCND1, REN, ADA,
TNFAIP3, RANBP1, TPT1, CHEK1, TSC1, IFNE, AKT1, TIMELESS, IL1R1, SETDB1, FAS, MCOLN3, CYP4A11, CCL2, TPH1, DAZ1, DTL, APLN, CBY1, LGALS9, TF, LPIN1, GRN, NCK1, IL20RA,
UTS2, HMOX1, CRYAA, PON1, SOX15, APC, NOS3, MAD1L1, P2RY12, TNFRSF10B, SLC29A2, GCK, PLP1, CXCL13, HOXA13, IRAK4, RCC1, HEPACAM, POU5F1, ADRA2A, TP53, SERPINA7, UBTD1, FSCN2, TP73,
IL5, IL32, DAZL, MIR221, NR1D1, NTS, INS, TOMM40, LIG4, SET, BDNF, FGF2, TMBIM4, RACK1, SERPINB2, MYOCD, CNR1, CYP4F2, DHX9, SERPINF1, PRKACA, SATB2, AMH, LPIN2, NANOG,
STK26, TOP1, ABCA4, AKT2, MMP27, MIA, CDK2, PLAU, RGS3, TFF3, SPTAN1, PRNP, FABP3, LDB1, FGG, PCA3, FOXP1, CDC20, NAT1, TRIM25, TGM2, COL18A1, C1QC, HSPB6, GRIN2D,
SHC1, KIR2DL4, IL37, CTSL, MIR122, TNNT2, PPARA, SERPINE2, NPPB, SYK, RAD51, P2RX2, APOC2, HSPB1, RHOA, CANX, MX1, ERBB3, FURIN, TNFRSF1A, PSCA, TREM1, ICOS, ERVW-1, LBP,
RB1, STC1, REV1, BAX, PPM1D, PPP3R2, HSP90AB1, ITLN1, ADAM10, FGFR3, HTR4, IL33, C9orf72, SOX2, GUSB, TSG101, CUL1, CCN6, PTEN, RTCA, EPAS1, IL2RA, CENPE, HEPH, FBXO5,
CHFR, REXO1, IL15, MMP2, CD4, TSC2, RETN, GLI1, EZH2, GABRG2, POLG, MMP14, IL4, PES1, ITGAM, LARP6, MBD1, GJB2, APLP2, PIN1, BRF1, HES1, RELB, TIMM9, ADAMTS2,
TEK, PTPN2, EGF, LMO2, CXCR1, BMP15, MBL2, ZFP36, ASXL1, VRK2, OAT, KRAS, BRCA1, CFB, CD5, ITGA2B, MYC, NIT1, PPP1R15A, CLDN2, CD40, IL23R, CD63, ASB9, ADAMTS14,
BGLAP, HCK, C4BPA, NCKIPSD, PECAM1, CALR, ARNT, XRCC4, PF4, STIM1, TTR, TERF2, RPLP0, HMGB1, CCN2, SMC3, HNRNPU, IL20RB, HIF1A, KCNE1, ARHGEF7, BCL2, RBM17, TRO, RXRA,
DOHH, LONP1, PPP1R12A, NLRP3, DAPK1, CDT1, SDHA, CRYAB, NKRF, CLLU1, MMP7, CXCL12, SPINK1, SIRT1, KCNH2, GP1BA, APOE, PRKDC, RLN2, AGO2, TCF12, EPB41, C1QTNF3, PLA2G4A, RANGAP1,
CCNE1, UBA2, SERPINA5, CYP2C9, MAD2L2, PAX6, JAK2, PCNA, MIR367, SCG2, YAP1, KIT, GLRX2, CA2, IL19, SPATA2, MMP8, BRAF, IL1B, CAMKK2, SOX10, TYK2, LMNA, PRKAB1, VKORC1,
ACE, FH, TBXA2R, CHI3L1, TRIM21, CENPF, KRT7, CD200, HDAC3, CRCP, SLBP, ABCC1, MAOA, RPL4, CACNA1C, MECP2, FXN, MAP1LC3A, GSTP1, MCAM, OPRD1, IGF1R, KMT2A, IGFBP4, FPR2,
HNF1A, TGFB1, PLA2G7, VASP, IGF1, P2RX3, HEMGN, F3, POC1B, BACE1, ATP1A2, KDM1A, FBXW7, TNFRSF10A, GSTT1, NAT2, HOXA5, HSPD1, PTGS2, CD36, DKK1, SPTBN1, MIR329-1, MIR223, CDK5,
MYO5A, PPP3CB, LCN2, IFNG, APOH, B2M, CP, TNFSF11, TFPI, PRPF19, SELPLG, LILRB1, CDX2, TRADD, VAPB, SMAD7, CDC14A, IL18, TBCEL, FEZ1, ST2, SOX17, VEGFA, PLA2G10, TJP1,
NFKB1, IL20, EGFR, PDX1, CHTF18, S100A16, RIGI, SSB, PKD2, NDC80, GH1, PTH1R, SFTPA1, MTHFR, ELOC, SERPINC1, BABAM1, SNCG, PDIA3, CDKL5, FOXP3, APOB, MMP9, VIM, ZBTB17,
FOXM1, NCF2, HBB, ZBTB7A, PMP22, LPA, MAGOH, MEN1, CBX5, TLR3, SMAD2, IL17A, ZWINT, CCL11, DAO, PPP2CA, NPHS1, PER2, PTK2, NQO2, APH1A, IPO9, FOXA1, NPPA, CUL5,
DIAPH3, CDC25A, GPR119, GSK3B, FERMT3, TFPI2, ACTA1, IL1A, LCT, GNE, ELOB, OGG1, TIMM10, DHX36, VHL, STAT1, IL1RN, CLEC3A, ATP8A2, IL7R, LGALS1, NLRP7, BMI1, RAD23A, TXNL4B,
USH1C, MAPT, NFIB, CNGB3, IFNAR1, AP3M1, PRF1, CXCL16, ERCC1, SRA1, MIR208A, PROX1, FUBP1, NFE2L2, ASL, HDAC1, EDN1, CXADR, CYP2C19, PPARGC1A, CXCR4, WTIP, PML, E2F4, MAPK6,
LARP7, KDM5A, AGT, MMP1, ZDHHC9, IL15RA, IL10, TRAF1, CHRM3, VDR, HBA1, COL1A1, SUMO1, MBD4, FGF12, SFTPB, TIMM22, SFTPD, LPIN3, TCF7L2, FEN1, UBE2D1, F11, RGS2, RAN,
ITGB2, PDLIM2, IL6, DKK3, ZW10, CHTF8, RBM8A, EWSR1, NKX2-5, GZMB, THRB, MARK3, PBRM1, OXTR, PSMA3, WNT3, PLEKHG5, VCAM1, ESRRA, MSN, POR, LYN, AGER, P2RY14, MT1A,
RPA1, CDH23, SRP72, TNNI3, IGF2BP2, RBX1, CD1D, GTF2H4, COMT, PTGS1, CSF3, STAT5B, CD69, UNG, DDX46, F7, ACSS2, DSCC1, EIF4A3, CAPN3, CHUK, PCSK9, SMN1, CD247, NUF2,
SCOC, MGMT, TAPBP, LGALS13, SOAT1, MDC1, CRYGB, ENTPD1, DLG4, CD14, CFTR, GHSR, RELA, CYP19A1, SCARB1, FMR1, NEWENTRY, POC1A, OLR1, ABL1, TLN2, SOX4, THBS1, F8, MYG1,
HPGD, ITGB3, HTR2A, CIB1, SERPINB5, RIPK1, TTN, CD38, MIR410, BUB1, THOC5, CHRNA7, SRSF2, NEUROG1, BCL2L1, CTNNB1, SLC6A3, P2RX6, TNNI2, ENG, CCK, NKX3-1, TRPM8, PRSS3, MIR27A,
HSPA1A, CHRNA3, CRYGD, ANGPT2, TSN, FLNC, TPX2, TAP2, CDH3, CCND3, SMAD4, ADM, SERPINE1, FNDC5, ALDH6A1, BMP2, ADIPOQ, MACROH2A1, GSR, PTX3, ADRB2, CTLA4, PGF, TYR, IL2,
HP, GBP1, NR2F2, CDK5R1, APTX, LGALS2, CCR6, SOD1, MAPK4, SDHAF2, CRP, FHIT, LEP, TMPRSS2, PLAUR, CMA1, DSN1, CHM, SOX7, PKD1, POMC, HGS, LMAN1, TBX21, MT2A,
HLA-G, MDM2, GATA3, ADRB1, CBL, GNPTG, MAPK1, APEX1, PAPPA, TBP, KDR, C3, DNMT1, PDCD10, TYRP1, PRDX4, CD46, TNF, ST6GALNAC1, DNMT3A, TLR2, RIPK3, AKAP13, MIR24-1, ITGB4,
FABP4, SLC7A1, SLC4A1, CDC50A, VWF, CLU, KLK3, UBE2I, CD34, ERCC5, IAPP, ACVR2A, RUNX2, CKAP4, ALAD, SNCA, ASH2L, PF4V1, MAGEA1, VEGFC, PRKCQ, PCSK6, TNFSF12, ADCYAP1, ITSN1,
STAT3, CUL4A, MPG, NR1I2, CXCL8, CPB2, CYP3A4, SERPINA1, ICAM1, ESR1, TRIB3, AR, MYH9, IFNA1, NRG1, LARP4, TFRC, ELN, AMIGO2, LRPAP1, CCNA2, MIR125A, ADAMTS1, HSPA5, BAD,
MAX, TNFSF4, F2, CXCL10, GALNT12, CDC42, LGALS3, SOD3, MYD88, KMT5A, GATA4, SLC6A4, SKP2, KLRK1, THYN1, TERT, MSH2, ERBB2, TCF7, NCR1, NNMT, PLAT, IDH2, ADCYAP1R1, CD93,
HIF1AN, ACVR1, SHH, HDAC2, MYB, YWHAE, COIL, YWHAQ, SLAMF1, STRN3, FLNA, NR3C1, FYB1
